Disease: mucopolysaccharidosis type VII
Species: Caenorhabditis elegans
Database: Alliance of Genome Resources disease annotations
Description: A mucopolysaccharidosis characterized by a deficiency of the lysosomal enzyme beta-glucuronidase resulting in the inability to degrade glucuronic acid-containing glycosaminoglycans.
Identifier: DOID:12803
Synonyms: beta-glucuronidase deficiency; deficiency of beta-glucuronidase; GUSB Deficiency; GUSB-RELATED DISORDER; MPS7; MPS VII
Parent terms: is a mucopolysaccharidosis
Evidence codes: IEA electronic annotation

Associated genes (1):
- Y105E8B.9 (Beta-glucuronidase): implicated via orthology, IEA based on GUSB (Hsa), Gusb (Mmu), βGlu (Dme)
